Organism: Candida parapsilosis CDC317
Source: Gene Ontology annotations
Aspect: biological process
Evidence codes: IEA electronic annotation

Genes annotated directly (2):
- ADE12 (adenylosuccinate synthase): acts upstream of or within, IEA
- ADE13 (adenylosuccinase): acts upstream of or within, IEA

GO term: 'de novo' AMP biosynthetic process
The chemical reactions and pathways resulting in the formation of adenosine monophosphate (AMP) from inosine 5'-monophosphate (IMP).
Identifier: GO:0044208
Parent terms: is a AMP biosynthetic process
